Organism: Mus musculus
Source: miEAA, GO Annotations indirect mature

microRNAs (36):
- mmu-miR-706
- mmu-miR-10a-5p
- mmu-miR-665-3p
- mmu-miR-5135
- mmu-miR-709
- mmu-miR-26a-5p
- mmu-miR-495-3p
- mmu-miR-133b-3p
- mmu-miR-450b-3p
- mmu-miR-17-5p
- mmu-miR-298-5p
- mmu-miR-181a-5p
- mmu-miR-582-5p
- mmu-miR-804
- mmu-miR-1199-5p
- mmu-miR-124-3p
- mmu-miR-743a-3p
- mmu-miR-190a-5p
- mmu-miR-9-5p
- mmu-miR-133a-3p
- mmu-miR-1192
- mmu-miR-339-5p
- mmu-miR-15a-5p
- mmu-miR-3100-5p
- mmu-miR-3089-5p
- mmu-miR-181b-5p
- mmu-miR-380-3p
- mmu-miR-743b-3p
- mmu-miR-10b-5p
- mmu-miR-34b-5p
- mmu-miR-181d-5p
- mmu-miR-3082-5p
- mmu-miR-181c-5p
- mmu-miR-1953
- mmu-miR-1195
- mmu-miR-340-5p

microRNA set: sphingolipid metabolic process (GO:0006665)
